Organism: Homo sapiens
Source: ChEA3 tissue library, lymphatic
Content: genes co-expressed with the factor in samples of this tissue

Co-expressed genes (300):
SNX13, FAM135A, BRWD1, ARHGAP5, LMBRD2, RANBP2, AC003989.3, ZNF680, TTC21B, PURA, MAGI3, ZBTB37, TTC3, PANK3, BDP1, CAND1, USP33, ARFGEF1, RLIM, TBL1XR1, LRBA, AFF4, VPS13A, MKLN1, STAM2,
CFAP69, RALGAPA1, UFL1, DENND1B, NUFIP2, POTEC, GTF2A1, OSBPL8, ATP7A, RELCH, MGA, MTCO3P2, AP1G1, UBR5, AHCTF1, SLC30A6, NRSN1, CDK19, CDK4P1, FAN1, RP11-241F15.3, COG3, SCAND3P1, SLC35A5, AVL9,
DPY19L3, NETO1, NF1, RP11-255H23.5, GPATCH2, CEP295, OR7E91P, DMXL1, RP11-673D15.7, GOLGB1, USP9Y, AC003989.4, ZNF451, ZNF518B, CPEB4, DSC2, MAP3K2, ZNF124, KIDINS220, COG5, OR13K1P, DEUP1, WNK3, AC002542.2, PAGE4,
ZNF678, AL138706.1, PKN2, OCLN, BNIP3P39, ITPRID2, TMTC2, RBBP8NL, PSD3, CMTM4, KDM6A, AC142525.1, MAN1A2, SLC35F5, ZNF552, MTCO1P29, CHD9, BIRC6, ERBIN, DNAJC13, ERCC6L2, GCFC2, ZNF644, ZNF772, LCLAT1,
MYO6, ZNF148, PTAR1, RP11-678B3.1, BBS10, ZFYVE16, SACK1A, GPRIN2, CCDC186, DIS3, RO60, SNRNP48, FAM199X, LDHAL6EP, RP1-206D15.5, FRYL, DOCK7, FHIP1A, STRN, HMGN1P12, SMAD5, PATE3, GDPD1, SLC33A1, RP11-139F4.2,
PEG3, GPR143YP, UBE3A, QSER1, PPM1A, OR8D1, AF196972.3, RP11-299A16.1, UBN2, MED13, CDS1, RIF1, UHMK1, NDUFS1, RP11-476J6.1, PDS5A, DEFB126, SP3, LLNLF-18A12.1, RPL5P16, ZSCAN23, NXNL2, POTEI, EEF1B2P8, FKTN,
CLN5, RP11-453N18.1, ZNF471, UTP14C, RP11-500K19.2, DSEL, ZNF91, DDX3P2, CLTC, ZZZ3, PDS5B, PALS1, BPNT2, BARD1, CNTNAP4, RP11-478B11.2, RPS26P5, FBXL17, TRIP11, RP11-846F4.10, OR8B2, SLC30A9, UNC80, OR11J2P, STK33,
PDE10A, PPFIA2, PPP3CA, SOCS4, MME, CDC42EP3P1, CHD6, CARS1P2, EFL1P2, HECTD1, RP11-521A24.1, STEAP2, RP11-419C19.3, RP11-744O11.2, USP46, DICER1, TNFRSF19, EPHA6, ANK3, OR8B4, NF1P1, AC069063.1, LTN1, NF1P9, CTD-2522B17.8,
IBTK, AC022819.1, AR, SAMD13, ARHGEF26, LRRC58, ZNF519P3, RP11-810K23.9, CCNJP2, RP4-593M8.1, HTR2C, CPNE3, AC009237.2, MAGEA2, MIB1, NF1P2, GPD2, GAGE1, TMEM33, TMEFF2, AP1M2, RP11-810K23.10, OR8B9P, GRK1, TOGARAM1,
RPS3P1, RP11-1J11.1, RP1-134O19.3, TTC6, RP11-429A20.2, ITCH, ZNF542P, RP11-498E11.2, RPS29P22, NBEAP1, VCY, VCY1B, CAPN7, RANBP3L, ZNF519P2, RNF169, CTC-461H2.2, TBC1D32, ADGRG6, OR13H1, PRKD1, ZNF840P, OR11J5P, RP11-797J4.1, ZBBX,
TP53TG3F, AC133551.1, PLA2G4F, ZNF33BP1, ERI2, SECISBP2L, EXOC6B, ZNF627, RP11-419C19.1, FOXA1, VDAC2P1, KLHL1, EDEM3, ZNF624, RP11-691F15.1, ARFGEF3, ZNF354B, SH3RF1, RP11-268G12.2, RP11-137L10.5, OR1AA1P, AKAP9, RP11-512G4.1, BNIP3P8, PHKB,
MON2, PBRM1, LUZP2, TNKS2, RP5-1046G13.2, RP11-174F8.1, RP11-20I6.1, BSNDP2, HOXB13, LPP, ZNF286A, DBT, SLC30A7, NAALADL2, MAGEA3, RP11-554D14.3, DOP1A, FSIP2, BCAP31P1, RP11-497H16.8, TNKS, NEBL, OR8F1P, RPL7P39, TMEM168

Transcription factor: ZBTB41 (zinc finger and BTB domain containing 41)
